pyrimidine-containing compound metabolic process
Homo sapiens, Gene Ontology annotations

The chemical reactions and pathways involving a pyrimidine-containing compound, i.e. any compound that contains pyrimidine or a formal derivative thereof.

Identifier: GO:0072527
Synonyms: pyrimidine and derivative metabolic process; pyrimidine-containing compound metabolism
Parent terms: is a metabolic process
Child terms with annotated genes: pyrimidine nucleobase metabolic process (16); pyrimidine nucleoside metabolic process (13); pyrimidine nucleotide metabolic process (59); thiamine-containing compound metabolic process (7); pyrimidine-containing compound biosynthetic process (47); pyrimidine-containing compound catabolic process (26)
Aspect: biological process
Evidence codes: IEA electronic annotation

Genes annotated directly (1):
- TYMP (thymidine phosphorylase): involved in, IEA

Further genes annotated to more specific terms (72):
- MBD4 (methyl-CpG binding domain 4, DNA glycosylase)
- CDADC1 (cytidine and dCMP deaminase domain containing 1)
- DPYS (dihydropyrimidinase)
- TKTL1 (transketolase like 1)
- ENTPD7 (ectonucleoside triphosphate diphosphohydrolase 7)
- DCTPP1 (dCTP pyrophosphatase 1)
- TDG (thymine DNA glycosylase)
- UCKL1 (uridine-cytidine kinase 1 like 1)
- UNG (uracil DNA glycosylase)
- ALDH6A1 (aldehyde dehydrogenase 6 family member A1)
- NT5M (5',3'-nucleotidase, mitochondrial)
- ENTPD4 (ectonucleoside triphosphate diphosphohydrolase 4)
- THTPA (thiamine triphosphatase)
- ACP3 (acid phosphatase 3)
- DUT (deoxyuridine triphosphatase)
- DPYD (dihydropyrimidine dehydrogenase)
- ENPP3 (ectonucleotide pyrophosphatase/phosphodiesterase 3)
- AK9 (adenylate kinase 9)
- TYMS (thymidylate synthetase)
- OGG1 (8-oxoguanine DNA glycosylase)
- CDA (cytidine deaminase)
- CPS1 (carbamoyl-phosphate synthase 1)
- MTOR (mechanistic target of rapamycin kinase)
- NT5C3A (5'-nucleotidase, cytosolic IIIA)
- DHFR (dihydrofolate reductase)
- SLC19A2 (solute carrier family 19 member 2)
- NME3 (NME/NM23 nucleoside diphosphate kinase 3)
- CTPS2 (CTP synthase 2)
- CMPK2 (cytidine/uridine monophosphate kinase 2)
- NME9 (NME/NM23 family member 9)
- ERH (ERH mRNA splicing and mitosis factor)
- NTHL1 (nth like DNA glycosylase 1)
- SHMT1 (serine hydroxymethyltransferase 1)
- NME1 (NME/NM23 nucleoside diphosphate kinase 1)
- UPP1 (uridine phosphorylase 1)
- DHFR2 (dihydrofolate reductase 2)
- DTYMK (deoxythymidylate kinase)
- UPP2 (uridine phosphorylase 2)
- SLC4A7 (solute carrier family 4 member 7)
- NME7 (NME/NM23 family member 7)
- RRM1 (ribonucleotide reductase catalytic subunit M1)
- ENTPD6 (ectonucleoside triphosphate diphosphohydrolase 6)
- NME2 (NME/NM23 nucleoside diphosphate kinase 2)
- TK1 (thymidine kinase 1)
- SMUG1 (single-strand-selective monofunctional uracil-DNA glycosylase 1)
- SLC19A3 (solute carrier family 19 member 3)
- CAD (carbamoyl-phosphate synthetase 2, aspartate transcarbamylase, and dihydroorotase)
- TK2 (thymidine kinase 2)
- NME6 (NME/NM23 nucleoside diphosphate kinase 6)
- NME5 (NME/NM23 family member 5)
- NME4 (NME/NM23 nucleoside diphosphate kinase 4)
- SLC25A19 (solute carrier family 25 member 19)
- ENTPD5 (ectonucleoside triphosphate diphosphohydrolase 5)
- PRPS1 (phosphoribosyl pyrophosphate synthetase 1)
- DCTD (dCMP deaminase)
- AK3 (adenylate kinase 3)
- NEIL1 (nei like DNA glycosylase 1)
- DCK (deoxycytidine kinase)
- Q6ZN92
- UCK1 (uridine-cytidine kinase 1)
- UCK2 (uridine-cytidine kinase 2)
- CTPS1 (CTP synthase 1)
- UPB1 (beta-ureidopropionase 1)
- TPK1 (thiamin pyrophosphokinase 1)
- UPRT (uracil phosphoribosyltransferase homolog)
- UMPS (uridine monophosphate synthetase)
- DHODH (dihydroorotate dehydrogenase (quinone))
- NT5C (5', 3'-nucleotidase, cytosolic)
- NEIL2 (nei like DNA glycosylase 2)
- CMPK1 (cytidine/uridine monophosphate kinase 1)
- AK5 (adenylate kinase 5)
- RRM2 (ribonucleotide reductase regulatory subunit M2)
